Organism: Homo sapiens
Source: ChEA3 tissue library, ovary
Content: genes co-expressed with the factor in samples of this tissue

Co-expressed genes (300):
ZNF730, ZNF43, ZNF254, ZNF627, ZNF626, ZNF91, RP11-255H23.2, ZNF322, ZNF680, ZBTB44, ZNF100, TIA1, ZNF148, ZNF440, SLC30A6, SPAST, ZNF124, ZNF525, ZNF98, ZNF708, ZNF93, TMEM106B, ALG10B, ZNF800, ZNF737,
SLC35A3, ZNF253, ZNF493, XPO1, KLHL24, ZNF564, NRSN1, ZNF451, ZNF268, ZNF506, PLCG2, THNSL1, KANSL1L, ZNF99, PCNP, YIPF4, MFN1, ZNF426, HNRNPLL, ZNF678, PPEF2, DPY19L4, SLC35A5, HBP1, ZNF709,
ZBTB41, ZNF107, VN1R85P, RPS7, MRPL42, ZNF441, ZYG11B, G2E3, ZNF121, GLRX5, PPP4R3B, FEM1B, NDUFB1, MOB1A, SLC25A40, SACK1A, ZNF561, SP3, PCMTD1, SUGT1, RO60, ATL2, CAND1, H1-2, PPM1A,
RIMBP3, RPL18A, SCAI, COP1, ADD3, TRUB1, MAGT1, CAPZA2, KRIT1, NCKAP1, ZNF844, ZNF518A, ARPC5, SPATA31E2P, SYPL1, EXOC4, BNIP3P8, ZNF770, LMBR1, ARMC10, TMEM67, ZNF33A, SMAD2, CTNNB1, PCMTD2,
TMEM165, DCUN1D1, DNAJC10, CREB1, ZNF623, ZNF559, SRP9, SERP1, ZNF808, ZNF700, AFTPH, MAN1A2, PEX1, PRKCI, ZNF738, H2BC4, ZNF208, ZNF765, RICTOR, ZNF14, STK38L, ANAPC16, MBOAT1, NHLRC2, NDUFS1,
STAG2, ZNF701, RP11-241F15.3, RBBP4, GTPBP10, CPNE3, TSLIG2, DIPK2A, PUS7L, TBL1XR1, ENPP4, L2HGDH, SH3YL1, RPS3A, BMPR1A, SINHCAF, RP11-255H23.5, AC093826.1, CLN5, PTPN4, ZNF443, RIMBP3C, FGD4, ZMYM2, THUMPD1,
ZNF431, AHR, FZD3, PPP1CB, PPP4R2, B3GNT2, ZNF260, RPRD1A, ZNF250, CARF, SYAP1, ZNF140, ZNF252P, RSBN1L, MED15P7, ANKIB1, H1-5, ZBTB11, ZNF543, NSUN3, HDGFL1, H2AC7, RCN2, CMTM6, VPS50,
THADA, CTDSPL2, AC005086.3, DENND1B, TM9SF2, PREPL, PUS7, ZNF736, KIAA1328, GOLM2, SAMD9, ZNF136, ZDHHC20, CYP4F9P, ZNF791, DDX6, BLOC1S6, ZNF257, LRRC58, UBXN2A, PHIP, PTBP2, AGL, PLLP, PHC3,
SKP2, PHB2, ZNF562, ZNF24, FNTA, EPC1, SFT2D2, NOPCHAP1, APPL1, LIN7C, STEAP2, LRRC75A, KATNBL1, ZNF649, EIF1AX, PPP1R9A, CTD-2245F17.3, ZNF639, UBE3A, NARS2, RPAP2, EIF2AK2, ZNF529, RINT1, IFT70B,
RP11-313J2.1, H1-3, TMED2, ZNF273, PEX13, MAT2B, LRPPRC, ING4, PIAS2, DUXAP9, H4C4, TMEM33, ZNF266, ZNF117, FBXL3, RP11-705C15.2, PPIP5K2, RASSF9, POT1, ZNF283, ARL5A, VMA21, TMEM183A, SIKE1, SF3B1,
ZNF644, CUL5, ZMYM4, PATJ, MKLN1, DSG2, H2BC26, ARL5B, DNAH14, KDM6A, MRS2, IRF2BP2, FAM204A, LYRM7, FAABTP, NAB1, NIPSNAP2, FOXN2, EXOC1, DCAF10, AGO3, NNT, CD46, GMCL1, H2BC21,
SAMD13, FAM8A1, ARHGAP12, OMA1, OXR1, RSBN1, ZNF32, OSBPL10, BNIP3P40, CEP70, MYNN, MIPOL1, SDHAF4, LSM8, KCTD12, RPS15A, TMEM260, ZNF292, AC009977.1, CGGBP1, ZBTB10, SLC33A1, SUB1, ZNF726, EPM2AIP1

Transcription factor: ZNF681 (zinc finger protein 681)
